Organism: Drosophila melanogaster
Source: Gene Ontology annotations
Aspect: cellular component
Evidence codes: IBA biological aspect of ancestor; IDA direct assay; IEA electronic annotation; IPI physical interaction; ISS sequence or structural similarity

Genes annotated directly (4):
- PolA1: part of, IDA PMID:1360647; IDA PMID:2128488; IPI PMID:2128488; IDA PMID:3119583; 4 more
- PolA2: part of, IDA PMID:2128488; IPI PMID:2128488; IDA PMID:6403945; IDA PMID:6409898; 2 more
- Prim1 (DNA primase subunit 1): part of, IDA PMID:2128488; IPI PMID:2128488; IDA PMID:3119584; IDA PMID:6403945; 5 more
- Prim2 (DNA primase subunit 2): part of, IDA PMID:2128488; IPI PMID:2128488; IDA PMID:3119584; IDA PMID:6403945; 4 more

GO term: alpha DNA polymerase:primase complex
A complex of four polypeptides, comprising large and small DNA polymerase alpha subunits and two primase subunits, which are capable of catalyzing the synthesis of an RNA primer on the lagging strand of replicating DNA and the subsequent synthesis of a small stretch of DNA. The smaller of the two primase subunits alone can catalyze oligoribonucleotide synthesis.
Identifier: GO:0005658
Synonyms: DNA polymerase alpha:primase complex; heterotetrameric polymerase alpha holoenzyme
Parent terms: is a DNA polymerase complex; is a nuclear DNA-directed RNA polymerase complex; part of nuclear replisome
